# MSX1 (msh homeobox 1)

Organism: Homo sapiens
Source: ChEA3 tissue library, skin
Content: genes co-expressed with the factor in samples of this tissue

Co-expressed genes (300):
PCDH9 PSG2 ZPR1 BTBD9 ZNF302 FGF23 PARD6B CD47 CAPZA3 PHYHIPL SINHCAFP3 PRRG3 LCMT2 CDX4 GATM LRIT2 CCDC152 CNNM2 RPL36AP43 UNC5CL OR7E28P KCNJ3 WNT16 RPS6KA6 NEUROD1
NPM1P40 RPS4XP22 GSTA3 RP11-35D5.4 NCALD TRA2A CYP4X1 NMNAT3 TMPRSS11GP PGRMC2 TMEM100 ARGLU1 REEP1 CHODL CLDN8 MRFAP1L1 RCBTB2P1 WIF1 CCDC175 C1orf56 PPP4R3A ZNF273 TOB2 ID4 OTUD1
KLF5 CTD-2104P17.1 RP11-511I11.1 CYP21A2 RP11-468E2.2 NACA4P PCDHB10 RTN1 BTBD16 GAS1 MPP7 PDCD4 HIPK1 PCDHB4 MAFB OR9N1P ZRANB2 MAF CLINT1 TSNAX AADACL2 NAP1L2 CCNI2 GIPC2 NHLH2
KL ARHGEF35 BCL2L10 RMND5A BTC ARL6IP6 HOPX BCL11B STX19 AP1AR ITM2B AADAC RNF149 LCE5A CH507-9B2.9 NPY1R AXIN2 OTUD7A P2RY1 CTD-2287O16.1 GPBP1L1 LRRC69 CLDN23 RAB12 LRRC1
H3-3A N4BP2L1 RP11-569G9.7 IL22RA2 VPS36 GPM6A CLDN16 HESX1 RIOX2 SMNDC1 KCNJ2 ANGPTL5 TMEM9B NPTN SPAG16 PRRC1 ATF1 USP6 PLEKHF2 GS1-304P7.1 ITM2A LPAR4 SLITRK4 MYRFL CTD-2290C23.1
RPSAP48 MST1L PCMTD1 ETV3 LENG9 KDM2B AL928654.7 GRHL2 GNAI1 KLRF2 TSPAN8 DBX2 MBTD1 ALG13 CLEC5A RAB1A EGR3 DNMT3A NPY5R DYNC1LI2 TSPAN13 FDX1 CX3CR1 SUCNR1 KCNJ1
XCR1 ANKRD62P1 PCDHB14 EEF1AKMT2 NMU MAP4K5 PLEKHA3 SH3D19 CNTD1 AC109829.1 FBXW7 ARHGEF26 NDFIP2 NAB1 SUMO2 H3-3B YPEL2 RAB14 TTC32 XK TDRD10 CUL4A CPEB3 C2orf69 GTF2IP1
VBP1 PLEKHA1 SLC44A5 NACA3P GLTP PAQR3 LGALSL MYLIP SLC28A3 RERGL TUSC1 VN1R85P PANK1 RP11-325O24.5 AUTS2 ZC2HC1A TNFRSF11A AC025335.1 RAB40B UBE2D1 RP11-452N17.1 UBE2E2 HNRNPH1 RAB28 ATP8B5P
KIF21A KLF11 FMR1 P2RY14 CMTM8 RBPJP7 KLRA1P TLCD4-RWDD3 SS18L1 MRAP2 HOXA3 DAPL1 YTHDF2 ANKRD46 RP4-799G3.2 NSMCE3 CYP2C18 MARVELD2 MEAF6 SIAH1 NECTIN4 SRSF2 STXBP3 CHCHD4P2 LRAT
FCER1A ATP1B1 GLCCI1 NOVA1 TRIT1 C5orf15 HAL GCH1 DNAJB6 UFM1 MMD TFAP2C CLPX MAL2 CLEC2B PM20D2 SRGAP2C CADM1 FOXQ1 GALNT1 SNX16 ETV7 RP11-555K12.1 RPL35AP COX20
LYPLA1 OR7E11P PLA2G4D KLHL31 CD9 NEBL PTGDR EFNA5 EGLN1 TUFT1 PTPN20 KCTD18 FSCN3 VAPA IKZF5 ITPRID2 KLHDC2 GRIP1 LEPR PPP1R2 GHITM FAM135A SLC49A4 SERTAD4 RP11-203I16.7
NDUFA5 ECRG4 ZNF711 TNFRSF19 IMPACT CILK1 C11orf71 TNNI3K TMEM168 CHRNA9 PLAAT1 RNF11 MBNL2 CYP39A1 ZBTB6 RP4-635E18.9 UNC93A MYLK4 CDC42SE2 PPM1B KCNJ15 CPEB2 SORD CENPP NPNT
